Organism: Schizosaccharomyces pombe
Source: Gene Ontology annotations
Aspect: biological process
Evidence codes: IBA biological aspect of ancestor; IEA electronic annotation; IMP mutant phenotype; ISO sequence orthology

Genes annotated directly (4):
- rpb1 (DNA-directed RNA polymerase II subunit Rpb1): involved in, IMP PMID:28367989; IMP PMID:33579781; IBA
- pcf11 (cleavage and polyadenylation specificity factor): involved in, IEA; ISO
- seb1 (poly(A)site selection protein Seb1): involved in, IMP PMID:28367989; IEA
- dcr1 (dicer): involved in, IMP PMID:25417108

Genes annotated directly: involved in, IBA (4):
ssu72, pac1, dbl8, sen1

Further genes annotated to more specific terms (13):
cft1, rrp41, cft2, pta1, yth1, ysh1, pfs2, ppn1, swd22, dis3, pla1, dis2, ctf1

GO term: termination of RNA polymerase II transcription
A transcription termination process that completes the production of a primary RNA polymerase II transcript.
Identifier: GO:0006369
Synonyms: RNA 3'-end formation by RNA polymerase II; RNA polymerase II transcription termination; transcription termination from Pol II promoter; transcription termination from RNA polymerase II promoter
Parent terms: is a DNA-templated transcription termination; part of transcription by RNA polymerase II
Child terms with annotated genes: termination of RNA polymerase II transcription, poly(A)-coupled (13); termination of RNA polymerase II transcription, exosome-dependent (3)
